Organism: Homo sapiens
Source: DSigDB
Evidence: ChEMBL activity

Targets (1):
- HSD17B10 (hydroxysteroid 17-beta dehydrogenase 10): Potency 25118.9 nM

Compound: XANTHOPTERIN
